Monocytoid B-Cell (id:427)
Homo sapiens, Enrichr library HuBMAP ASCT plus B augmented w RNAseq Coexpression

Set type: marker genes of a cell type
Resource: https://hubmapconsortium.github.io/ccf-asct-reporter/

Genes (99):
RCSD1, TRAF3IP3, FCRL3, LY86, TNFRSF17, CD22, NCF1C, CD79A, ACAP1, RASAL3, IGHM, PAX5, MS4A1, P2RY8, FCRL1, IGHG3, TLR10, SIGLEC10, NAPSB, TCL1A, PTPRCAP, SASH3, CIITA, BLK, IRF4,
CD79B, IL12RB1, SIT1, S1PR4, FGR, GMFG, CD48, BTLA, FCRL2, HVCN1, IGKC, JAK3, TBC1D10C, IL2RG, AICDA, ARHGAP9, HSH2D, IGHG1, LTB, IGLC2, BTK, NCF4, WDFY4, SLAMF1, WAS,
IKZF1, KLHL6, CD37, IGLC3, CD52, CD19, IGHV5-78, IKZF3, CYTIP, PTPN7, SP140, LAT2, CLECL1, FCER2, IGLL5, CD53, TLR7, MYO1G, IGHD, TMC8, SLAMF6, BIN2, FGD2, LY9, MAP4K1,
CD180, SNX20, LILRB1, TNFRSF13C, P2RY10, PLEK, NCF1, TAGAP, STAP1, NCKAP1L, CNR2, CCR7, RHOH, PTPRC, ARHGAP30, MZB1, POU2AF1, IL21R, NCF1B, ITGAL, SCIMP, ZC3H12D, CLEC17A, SPIB
